# ABC-type monosaccharide transporter activity

Organism: Escherichia coli K-12
Source: Gene Ontology annotations
Aspect: molecular function
Evidence codes: IDA direct assay; IMP mutant phenotype

Enables the transfer of a solute or solutes from one side of a membrane to the other according to the reaction: ATP + H2O + monosaccharide(out) = ADP + phosphate + monosaccharide(in). Ribose, xylose, arabinose, galactose and methylgalactoside are imported.

Genes annotated directly (2):
- rbsA (ribose ABC transporter ATP binding subunit): enables, IDA PMID:25533465
- araF (arabinose ABC transporter periplasmic binding protein): enables, IMP PMID:6282256

Complexes and other annotated entities (1):
- RbsABC ribose ABC transporter: enables, IDA PMID:25533465

Further genes annotated to more specific terms (4):
alsA, araG, xylG, ytfR

Identifier: GO:0015407
Synonyms: ATP-dependent monosaccharide transmembrane transporter activity; monosaccharide-transporting ATPase activity
Parent terms: is a monosaccharide transmembrane transporter activity; is a ABC-type carbohydrate transporter activity
Child terms with annotated genes: ABC-type D-ribose transporter activity (1); ABC-type L-arabinose transporter activity (1); ABC-type D-xylose transporter activity (1); ABC-type D-allose transporter activity (1); ABC-type D-galactofuranose transporter (1)
